Tcf12 (transcription factor 12) (part 3 of 5)
Mus musculus, TFLink, small- and large-scale evidence

Targets, continued:
Cwc15, Mxd3, Naa11, Slco4a1, Mgst2, Adap2, Pus1, Dlg4, Rhbdf1, Ankrd24, Maob, Naa12, Slc4a7, Chpt1, Pi4k2b, Kntc1, Ctcfl, Nfia, Mcm7, Psg16, Emc1, Mycbp, Gpx2, Fyttd1, 1810024B03Rik,
Tbc1d10b, Ogfod2, Cntn4, Smpd1, G3bp1, Macrod2, Hmcn1, Plekha5, Sumf2, Zfp410, Spdl1, Trim11, Ralbp1, Sytl4, Tmem47, St8sia2, Ferd3l, Ezr, Gnl3l, Kif14, Agap1, Lamb2, Cers2, Slc43a1, Sox14,
Mybph, Fbxl7, B4galt7, Fnbp1, Pex19, Tpr, Cbl, Cpm, Commd2, Igbp1, Ptprm, Cpne1, Hexa, Mctp1, B9d2, Snorc, Dscam, Bod1, Sgsm3, Slc36a2, Trpc4, Zfp608, Ublcp1, Gm29094, Bspry,
Zfp189, Togaram2, Twsg1, Banp, Ntn3, Pot1a, Gucy2e, Golph3l, Hfe, Coq8b, Mageb16, Ap1m1, Diaph1, Adrm1, Cstf2, Cse1l, Cyp2u1, Pax9, Abtb1, Bud23, Map4k3, Vax2, Tjp2, Myh3, Trim65,
Nthl1, Clec2l, Nptxr, Sfxn1, Wbp2, Adprh, Rhag, Klhdc10, Cdk15, Odad1, Apol10b, Parg, Ralgds, Pak6, Clcnka, Ubald1, Capn6, Rbm7, Kcnj9, Meaf6, Kcne1, Phldb2, Htr5b, Cul9, Itm2c,
Kcnq2, Gabra5, Wars2, Rtn4ip1, Cryab, Fetub, Eif5, A930002H24Rik, Gkn3, Ubn2, 4933427D06Rik, Camk2n2, Tram2, Zfp429, Paxx, Itpka, Armc3, Trmt9b, Gabrp, Prep, Fcf1, Mast2, Uchl3, Gm20604, Zfp575,
Man2b1, Padi3, Zfp605, Fbxl4, Fhod1, Ptprz1, Umps, Col4a3, Krtap5-21, Arsk, Dnajb5, Washc1, Fxr2, Wipi2, Fam234b, Slc25a33, Trappc10, Hdac1, Yif1b, Slc8a2, Tgtp2, Asb7, Leng8, Gdf5, Gm16253,
Dnajc18, Gtf3a, Gstm5, Ppp1r12b, Dtwd1, Pdcd1, Kdm8, Cc2d2a, Mrc1, Mme, Htr1f, Rasa4, Eef1e1, Srp68, Qrfpr, Ctla2a, Pfn2, Mxd4, Ptgr3, Fbxo27, Aox4, Greb1, P4htm, Ino80b, Sh3tc2,
Atad5, Ramp3, Apba2, Pagr1a, Aig1, Galc, Alkal2, Git1, Tmed1, Nrap, Cwc22, Galnt3, Gipc3, Hdac5, Ghitm, Prrg2, Mtif2, Itga1, Cntnap3, Slc6a17, Ccnb1ip1, Exoc6, Hsdl2, Ccne2, Cadm4,
Srm, Med4, Mlph, Cachd1, Epor, Tyro3, Stag1, Dop1a, Khk, Colec11, Gins2, Jmjd6, Impa1, Dhx29, Vps8, Ntan1, Rab11fip5, Wdr91, Cog3, Tmem179b, Jmjd8, Znrd2, Dhfr, Lsm2, Smad6,
Senp6, Tspan32, Zfp729a, Lrrc14b, Pmpcb, Mast3, Egr1, Dok4, Ctnna2, Gria3, Ghsr, H2-Q6, Rnf224, Urah, Gmps, Dpys, Eif2s1, Sh3bgrl2, Wfikkn1, Bmp4, Aqp3, Mfap1a, Hsd17b8, Gprasp1, Tbc1d23,
Erln, Srpk3, Rbm25, Mgarp, Csrp1, Nup93, Slc67a2, Alg6, Tchp, Serpinb6a, Cndp2, Lrp3, Col6a6, Dennd4c, Gm9918, Cd93, Atp8b1, Gm20503, Tmprss5, Vma21, Mocs2, Pilrb2, Tomm40, Ehd2, Gm21992,
Tet2, Mapk12, Bcl2l12, Tmed9, Map3k7, Arhgap28, Cdk12, Cd274, Gli1, Zfp1006, Wnt8b, Cx3cl1, Hoxa10, Rgr, Nectin4, Slc38a6, Arfgap1, Xrra1, Ctbs, Spink1, Paics, Pank3, Abca16, 6430550D23Rik, Hc,
Ip6k2, Wnt16, Arl14, Chchd4, Chga, Pcnx3, Osbp, Adra1b, Hps6, Morf4l2, Chd4, Mnd1, Desi1, Qdpr, Rsrp1, Cavin4, Angel1, Atxn7l3, Higd1a, Cdk2ap1, Uckl1, Ttpal, Zfp93, Klhl23, Dab2,
Ipcef1, Pex5l, Lrriq3, Mt3, Ankrd48, Bmp2, Hectd2, Tle4, Sec61b, Vpreb3, Rnase4, Ckap4, Memo1, Agtpbp1, Slc39a3, Cdip1, Pagr1b, Arl10, 1600014C23Rik, Cc2d1a, Slc18a3, Phf20, Dysf, Ripor1, Agk,
Mtus2, Usp27x, Epb41l5, Epsti1, Hs3st1, Aanat, Slc25a11, Pxn, Myo19, Cyp4b1, Armh4, Pdk4, Tspan17, Tpp1, Agtr1a, Dmtn, H1f4, Flot1, Ttc4, Khdc3, Nrg2, Mfsd2b, Trhr, Mmgt2, Pik3r3,
Gm10642, Pcdhgb6, Tpx2, Casp9, Uhrf2, Mterf3, Pip5k1b, P2ry14, Mgat5b, Pdk1, Satb2, Stxbp4, Mab21l2, Sik2, Zfp560, Nell2, Vgll4, Slc44a2, Ttc39a, Hif1a, Ism1, Sprn, Unc5c, Efna1, Fbxw4,
Ablim3, Adamts9, Tamm41, Tmigd3, Chd8, Cd160, Gimap5, Gpr39, Setd1b, 4930408O17Rik, Zc3h7a, Zfp764, Lrrc2, Fam43a, Sec11a, Mrpl2, Dyrk2, Cdkn3, Mau2, Tcf7l2, Fkbp8, Fam221a, Depdc5, Hlx, Pcbp4,
Inpp5f, Nr5a2, Thap12, Trim58, Actb, Myl6b, Jmjd1c, Tmem44, Anxa9, Marchf2, H2-T24, Tprn, Ccny, Ruvbl2, Cmtm6, Xylt1, Ostc, H1f5, Zfp319, Snph, Adi1, C1d, Plpp7, Rbsn, Ncstn,
Spdye4b, Ldaf1, Golph3, Lrr1, Vapa, Skp2, P3h4, Slc17a6, Aadat, Hnrnpf, Rpgr, Patl2, Alpl, Dppa2, Mtpn, Cacna1c, Zfp628, Krtap12-20, Tmem52, Nrsn1, Dnd1, Slc17a8, Zdhhc18, Ptn, Defb42,
Fbxl19, Akr1c19, Col22a1, Edaradd, Ccnj, Magoh, Jak1, Scn3a, Msn, Fam8a1, Rabep2, Inpp5d, Lamc2, Zfp90, Per3, Ppef2, Hip1, Pkia, Cenpp, Mn1, Sdhaf4, Btbd7, Jagn1, Mon1b, Zfp217,
Dnah7c, Gna15, Dnajc11, Dkc1, Krtap28-13, Prrc2a, Creb3l1, Ankmy1, Syngr1, Polm, Dnajc21, U2surp, Rbck1, Dhdds, Nlrp1b, Vwa5a, Lypd1, Ace, Rpp40, Tmem120b, Nlrc3, Hpgd, Amfr, Fam161b, Scarb2,
Cyp4f13, Golga4, Gm11444, Zfp287, Tmem50a, Zfp770, Suclg2, Snrnp200, Ahcy, Tjp1, Slc44a1, Rab11fip4, Mtm1, Tbc1d20, Gripap1, Cops7a, Paxbp1, Col25a1, Pnrc2, Slc25a46, Rab44, Mettl22, Ube2d2a, Nudt8, Pcid2,
Pros1, Soat1, Auts2, Tamalin, Gosr2, Msantd2, Terb1, Slc67a1, Ptpra, Ccni, Lif, Scrib, Nme7, Asf1b, Gjb3, Txndc16, Washc2, Capzb, Ripk1, Mrps22, Tmem260, Mettl21a, Dvl1, Tnip2, Rpl7a,
Papola, Tppp3, Ptprg, Anapc5, Cbfa2t2, Rd3, Fto, Abca14, Zfp9, Slc22a21, Elp6, Gpn3, Chd3, Slc14a1, Pax3, Tle5, Nop53, Mutyh, Shank1, Abcf1, Atm, Pou4f1, Ube3d, Cct3, Pam16,
Atp8b4, Ninj2, Deaf1, Coxfa4l2, Slco4c1, Zfp105, Sars1, Smc1b, Slc30a9, Tpgs2, Pdcd2, Mcts1, Fem1b, Septin12, Phykpl, Prm2, Slx9, Elp3, Wdr41, Cpxm2, Rab12, B3galt4, Fam78a, Eif5a2, Plau,
Ntn1, Ikbkg, Herc6, Acer3, Sec16a, Mamdc4, Rbm18, Polr1b, Mtif3, Rcn1, Wnk2, Mapk8ip3, Tulp4, Gprc5b, Adgrg6, Cidea, Fbxo22, Serpina3i, Nkx2-3, Tnip1, Sall3, Dhrs7, Zbtb17, Kdm5c, Slc6a2,
Yipf3, Taf12, Emc7, Prickle2, Zkscan4, Prrc1, Rnf8, Rad51ap2, Arhgef4, Kcng4, Vstm5, Mfap2, Col15a1, Plxna4, Caps2, Ccdc34, Myct1, Dtwd2, Rpl31, Ap1g1, Lbr, Polb, Hfm1, Selenoi, Mettl27,
Slc16a6, Aldh1a2, Ganc, Pnpt1, Ccdc86, Podnl1, Cnot12, Dctd, Arr3, Fbxw8, Tasor, Ccser2, Ccm2, Luc7l3, Cyp4f14, Preb, Dnajc6, Oas1b, Pdzd2, Slc43a3, Bmal2, Dbndd2, Sp1, Iqch, Nhlrc2,
Sdha, Msmp, Cdc50b, Bin1, Bmper, Mageb3, Abca1, Cebpzos, Zfp398, Cep152, 4930523C07Rik, Daxx, Ttll3, Csnk2b, Leng1, Tent4a, Rfx4, Aldh2, Garin3, Eya3, Exoc2, Prrc2c, Rimbp2, Idnk, Fgf10,
Pde8b, Spns1, Aars2, Abra, Dbndd1, Sh3gl2, Usp28, Reep5, Zeb2, Gnl3, Mrnip, Tcerg1, Prdx3, Cirsr, Crisp2, Acox1, Dtx1, Nrp2, Pla2g2e, Brinp1, Suds3, Rcc1l, Dppa3, Fcor, Zfp553,
Zfp84, Oscar, Atg14, Fate1, Thbs3, Slc25a26, Sh3d19, Usp15, Hspe1, Ints7, Zfp989, Pde11a, Cbx8, Larp1, Ndufb4, Clcn1, Ccdc158, Flad1, Tcra, Top2a, Strbp, Selenow, Mlst8, Lrriq4, Rufy4,
L3hypdh, Git2, Vps36, Spn, Gstm3, Slc25a31, Calm1, Itga11, Gm20715, 1700020L13Rik, Ptgis, Cobl, Sbf2, Ulk1, Zfp408, Peli3, Timm9, Tenm3, Cacna2d1, Ppp2ca, Rnf24, Clpx, Mical1, Ell2, Cacybp,
Dnai2, Rad18, Smarcc2, Akr1b1, Tmem158, Dpcd, Rps5, Pacsin2, Hsp90b1, Slc35f2, Garin1b, Fabp3, Fez1, 1700028K03Rik, Wipi1, Rgs16, 9330159F19Rik, Rp2, Kcnip3, Cfap263, Sack1h, Glul, Gal, St8sia1, Nmd3,
Nrg3, Zfp119b, Zmat1, Tmem253, Atg4b, Dpp10, Nqo2, Dpysl5, Fam114a1, Adam22, Rtkn2, Rfc1, Cbr3, Fcho1, Xaf1, Adrb1, Eif2ak1, Sae1, Ptrhd1, Rnf182, Dis3l2, Aldh18a1, Ahnak2, Dnajb13, Trpm5,
Cog8, Pld3, Napepld, Rnf31, Bhlha15, Ebf2, Rnf7l, Cpa3, Cherp, Phrf1, Nsrp1, Atp5pf, Srsf3, Smim29, Tcea3, Calm3, Trim47, Scaf4, Ppp1r1b, Tfb1m, Nuf2, Slc4a3, Mmp2, Drc11l, Lrrc73,
Ndor1, 1810062G17Rik, Adgrg5, Dbil5, Upk2, Nudt17, Gm29394, Elmo3, Clec12a, Gnaz, Adcy8, Gm28539, Gpat2, Gpatch2l, Gadd45a, Txndc12, Klk5, Epb41l4a, Fam163a, Thop1, Chadl, Prtg, Usp48, Slc6a12, Tmem139,
Ccar1, Slc41a3, Nanog, Galnt1, Psmd8, Cry2, Tsga10, Mynn, Hdgf, Trub1, Ggnbp1, Oat, Tmem150a, Pank2, Creb5, Emc8, Slc26a6, Plekhf1, Lrrc72, Kyat1, Slc31a2, Gm37988, Tyw3, Pogk, Cage1,
Cdr2l, Vdac2, Prrt1b, Uimc1, Bdh2, P4hb, Atp11b, Pigk, Ddit4, Ttll9, Sorcs1, Gtf2e1, Gm9955, Gnmt, Gbp9, Inppl1, Snx7, Polg, Gsto2, Supt3, Tmem218, Mylk2, Sybu, Tmem216, Rgs17,
Taf1c, Smyd5, Zik1, Rad51ap1, Sgk1, Mcfd2, Ercc2, Cgn, Zfp318, Mast4, Zgrf1, Mios, Slc1a3, Aimp2, Pcsk2, Oxsr1, Rint1, Areg, Prdm2, Klf2, Spock2, Gm42791, Fgfr1op2, Pcdhb14, Arhgef10,
Ptx3, Fcgbpl1, Lrrc15, D5Ertd579e, Peli1, Nlrp10, Plekhg3, Eapp, Ldb1, Tmem135, Lamtor1, Ykt6, Nipsnap1, Abhd11, Cdk4, Chrng, Tmem115, Tbc1d1, Krtap4-1, Ccdc33, Sirt1, Rnf146, Mymk, Mto1, Tuba4a,
Mtx2, Zfp106, Nampt, Zfp658, Gpr61, Armc7, Wdr17, Pgam5, Cop1, Maf, Psma2, Ppcdc, Tbx15, Nwd1, Mrpl40, Fam76a, Polr1d, Vps11, Acot1, Zfp1004, Scamp3, Slc25a22, Tspan31, Septin7, Cyb5r2,
Aqr, Actn3, Robo1, Ift172, Lrp12, Aftph, Tle6, Cul5, Lhx1, Cds2, Irf8, Ccser1, Svop, Cnrip1, Ppp4r2, 9130008F23Rik, Mccc2, Bglap3, Ca7, Fam193a, Smc1a, Ston1, Sars2, Cd200r3, Zmiz1,
Htra4, Kcp, Plscr2, Fance, Parva, A830031A19Rik, Thyn1, Armcx5, Trh, Ptpn18, Hoxa9, Hexd, Lyrm1, Cpxm1, Yipf2, Atg12, Tmem203, Plk1, Rps6kl1, Gpkow, Timm22, Mrrf, Stard10, Dclre1b, Acin1,
Zfp383, Hrk, Gcnt1, Wdr45b, Dhodh, Mesp2, Lrrc71, Adamts4, Lsp1, Pex10, Dcdc2c, Ebag9, Dync1i2, Mrps11, Hikeshi, Sumo2, Nkx3-1, Ttll5, Ift74, Duoxa1, Cnpy3, Sec16b, Asxl2, Tfcp2, Tubgcp6,
Sgta, Ccdc88c, Limd1, Eif5a, Sdc3, Ctf1, Eif1ax, Steap1, Neurl2, Arl1, Cltc, Figla, Snrpd1, Tmem185b, Syne1, Thoc2l, Trp53, AA474408, Dkk2, Per2, Inka2, Cntnap5c, Zfp101, Vmn1r4, Bcorl1,
Rgs22, Atn1, Sema4a, Surf4, Hdac8, Psap, Tnfrsf21, Exoc1, 4930519G04Rik, Xrcc4, Syne4, Tcstv6a, Gin1, Ccnjl, Cox8a, Gpbp1, Unc45a, Pcdhb16, Cdc6, Ndufa8, Prex2, Hjurp, Iqank1, Hsdl1, Gpr37,
Fancl, Arhgap39, Rplp2, Eeig1, Ing5, Ncoa7, Serpinc1, Snai1, Pdrg1, Il1r2, Tnfrsf11b, Tomm34, Mosmo, Tef, Unc119, Coq2, Dek, Triqk, Cyp46a1, Zmym6, Art4, Fhod3, Cables1, Smad9, Srsf11,
Ppm1h, Gimap4, Kpna4, Hkdc1, 4931422A03Rik, Rarg, Csf1, Hsd17b13, Apba1, Hnrnpr, Nfyc, Taz, Pnma1, Omg, Kifc1, Eif3f, Wnt11, Cnnm3, Metap1, Emg1, Acy3, Oosp1, Mrps2, Snx3, Ttn,
Sclt1, Masp1, Alkbh4, Ube2w, Gxylt1, Tbl1xr1, Gypa, Rxylt1, Pias1, Pkmyt1, Arf2, Cdk5rap3, Exosc9, Hddc2, Zfp236, Cxcl12, Fbxo31, Arvcf, Nxf1, Zfp354b, Zfp358, Sgtb, Coxfa4, Efemp2, Ankrd22,
Pdia5, Ehf, Cpb1, Col20a1, Eif2b5, Slc25a10, Cpd, Cacna1s, Zfp174, Kash5, Hinfp, Lyn, Npm1, Ambra1, Rhobtb1, Jpt1, Dppa5a, Gpr176, Hoxb13, Atp2b2, Tsen54, Def6, Lage3, Med6, Nap1l1,
Rrp1, Nrf1, Pask, Bhlhe40, Asrgl1, Mis12, Iars1, Cd80, Pxylp1, Vmn2r23, Sphk2, S100a13, Ccdc88b, Adam32, Chchd3, Ppara, Ehbp1l1, Canx, Map6, Tfam, Bud13, Khdrbs3, Ttf2, Brwd3, Cd53,
Sack1g, Elf3, Igsf9b, Golga3, Cdc42bpb, Dsc3, Ptprc, 4930503L19Rik, Adgra3, Prim1, Anapc15, Lefty1, Ripk2, Krtap10-34, Mag, Coro1b, Mif, Atp6v1g2, C130032M10Rik, Prom1, Iqcc, Oxct2a, Snx24, B4gat1, Lama4,
Zbtb22, Fbxo45, Drc4, Vgf, Gcat, Hgfac, Tomm22, Sod1, Zmynd19, Zcchc2, Defb1, Vim, Lpl, Snx12, Gm37240, Sec22a, Bag5, Hacd3, Dusp5, Tcirg1, Nubp2, Dcc, Tango6, Dtd2, Wnt1,
Smim10l1, Elavl4, Sp100, Rmi1, Kif2c, Purb, Tap2, Adamts15, Raf1, Helt, Vwc2, Gjd4, Kif21b, Zfp266, Mta1, Zfp617, Sepsecs, Tpd52l1, Rplp0, Ncbp2as2, Lmx1a, Spata32, Rplp1, Mocs1, Lratd2,
Pabir2, Gli2, Ptpn4, Ifrd2, Thoc6, Olig3, Ahsa1, Vamp2, Ctbp2, Pip4k2a, Robo4, Crhr1, Cdc23, Atp2c1, Pla2g4f, Ppp1r9b, Gfpt1, Dus3l, Hspb2, Slc25a21, Cfap126, Cmc2, Tacr1, Ccnh, Tnfrsf10b,
Tubb3, Zpbp, Glcci1, Ppan, Zfp607b, Trim30a, Caskin1, Mgme1, Tmem74, Gna12, Rab42, Cd24a, Tnfaip8l3, Iglj2, Bltp1, Mrpl43, Tti1, Zfp459, Agbl2, Mul1, Snapin, Ndufb6, Tubgcp2, Gtpbp3, Slc25a24,
4833439L19Rik, Zfp976, Rnf7, Gpr55, Immp2l, Adam12, Ubap2, Zdhhc16, Entrep2, Rc3h1, Ptbp3, Fam193b, Hunk, Wbp1l, Rccd1, Ypel4, Card6, Rad54b, Adss1, Ttf1, Nphp4, Btf3l4, Sf3a2, Gria1, Adgra1,
Etnk2, Drap1, Hes2, Asb4, Ppox, Il4i1, Abcd4, Pank4, Cracr2b, Bmpr1b, Mphosph10, Tstd3, Lrrc41, Cln8, B3gnt9, Eif1ad14, Spg7, Fam53b, Cabin1, Maml3, Uspl1, Hnrnpl, Gpr75, Fam32a, Suz12,
Lime1, Zscan12, Smarcd1, Cbln3, Zap70, Btg4, Nsun2, Phb1, Btrc, Frem3, Tnfaip8l2, Abhd12, Casp6, Hs1bp3, Tgfb1i1, Natd1, Prox1, Sema4d, H2ac21, Srp14, Synpr, Wdr7, Ush1c, Ifi35, Tesmin,
Alg9, Tdrd9, Mgst3, Zmat5, Rev1, Scn2a, Cnih1, Trpm6, Igfbpl1, Cdk17, 3110070M22Rik, Abca7, Rasgrf2, Kat2a, Hltf, Srf, Tmem217, Cdc42se2, Rsu1, Irf5, Ltbp1, Ppp1r13l, Sh3pxd2b, Coq6, Gbp10,
Strn4, Elfn2, Lamtor5, Adgra2, Vps51, Pex14, Csrp2, Cdk5, Tmx1, Cpa1, Atp2a2, Srrt, Dph5, Oas1h, Rngtt, Or10am5, Cd83, Cp, Dnajc14, Nkx1-2, Dtx3, Sec22c, Vinac1, Prss23, Elmod1,
Lrrc59, Pim2, Lrrc75a, Pou2f1, Actg2, Dcdc2b, Gpr157, Ubash3b, Iapp, Ap4m1, Kif17, Lima1, Gmpr, Gart, Klk4, Arid5a, Zkscan16, Rab1a, Med15, Anxa7, Usp30, Kdm3b, Mras, Zscan25, 9530068E07Rik,
Svopl, Polr2j, Cebpa, Rbpjl, Hint3, Gpr137, Tmem117, Kcna1, Hsd17b2, Zdhhc13, Vps41, Acbd7, Zfp35, Coasy, Tmem38a, Limd2, H2ac15, Mst1, Csnk2a2, Grap2, Srl, Ncan, Eif1ad10, B230307C23Rik, Caln1,
Oprd1, Clcn2, Slain1, Tmem160, Spint2, Ric8a, Slc25a12, Timm17a, Olfml3, Mctp2, Kit, Bst2, Dnah1, Flacc1, Mapk8ip2, Cbx6, Zfp949, Apoe, Elmo2, Sspn, Ddx52, Myo5c, Rbak, Agrn, Golm1,
Reps1, Prelid2, Nrm, Ccdc83, Ccdc174, Zc3h10, Tuba1c, Piwil4, Slc17a4, Ndst2, Llgl1, Kctd14, Tln2, Pigu, Sorbs2, Slc27a4, Dnai7, Pop4, Bzw2, Fam174c, Axin2, Mrps26, Zfp936, Ehd3, Nprl3,
Fbh1, Gabpb1, Avil, Rpl12, Il31ra, Scfd1, Col8a2, Fn3k, Snap29, Arl15, Timm17b, Rnf44, Gpatch8, Ppip5k2, Wdr18, Dele1, Dnttip1, Kdsr, Tcaim, Meiosin, Syt9, Clec12b, Tmod4, Acsl6, Khsrp,
Mob1a, Fhdc1, Ncaph2, Spata2l, Vav3, Stim2, Slc25a43, Thra, Borcs6, Fgf1, Zfp442, Slc29a1, Mier3, Tnpo1, Depp1, Ccdc85c, Cnksr1, Aplp1, Mrln, Gpr155, Gjc1, Wdr13, Cry1, Qtrt1, Tmem74b,
Ipo9, Cwc25, Actr5, Zfp354c, Bloc1s6, Septin9, Nsfl1c, Slc37a3, Mab21l3, Fcer1a, Itgb3, Rpl22, Myadm, Mrpl21, Bcl2, Rorc, Erp44, Ptcd3, Azin1, Tmco1, Eif6, Npas2, Fsbp, Abhd3, Cox11,
Paip1, Ube2q1, Ccdc190, Klhdc1, Ankrd40, Zrsr2-ps1, Ggcx, Lctl, Nsun3, Leprot, Ltv1, Pla2g15, Selenok, Gata3un, M6pr, Mc1r, Ube3a, Cacng1, Cyyr1, Etv4, Edem2, Riox1, Fam13c, Ttc1, Cript,
Zfp382, Slc9a8, Lsm7, Srek1ip1, Fam234a, Drgx, Trabd, Zfand2b, Spon2, Ttc28, Ces1e, Gbp11, Dus1l, Pus7, Tmem200a, Abcf3, Clvs2, Megf6, Rhobtb2, Il12rb1, Usp39, Tspo2, Rab17, Prkar1a, Pkd1l2,
Tfcp2l1, Vps13d, Pole, Rab11fip2, Serpine1, Bbs5, Txndc9, Tmem156, Pnliprp1, Mrps7, Rack1, Trib1, 1700069L16Rik, Smurf1, Polr2g, Tacc3, Hspa1b, Larp1b, Tpgs1, Vipr1, Csad, Mrpl30, Ablim2, Lsm5, Dpf2,
Alyref, Zcrb1, Zbtb41, Oga, Calcb, Ino80c, Ccdc167, Ercc8, Smarcd2, Cabyr, Psmb5, Fgl2, Zfp946, Ppp2r2d, Amigo1, Rbfox3, Syn3, Swi5, Sec24c, Trim46, Grid1, Tssc4, Arb2a, Spz1, Zc2hc1c,
H2bc7, Zfp808, Dnaja2, Pik3ip1, Zp3, Tfeb, Hsd3b7, Rnaset2b, Mylk4, Wtip, Zfp637, Tatdn1, Hdlbp, Nbl1, Atrx, Appl2, Usp49, Manea, Scamp2, Shkbp1, Chmp5, Llgl2, Shmt2, Dhx15, Gorasp1,
Grip2, Pex11g, Pcdhga4, Ly6g6e, Rnf38, Dad1, Mus81, Trpt1, Slc35g2, Unc50, Sec62, Slc6a8, Snrnp70, Zfpm2, Ranbp17, Nefl, Rnf14, Fam13b, Mmp23, Fitm1, Fmn2, Ankrd34c, Farp2, Elp5, Ifngr2,
Bbof1, Styx, Igf1, Tmem132e, Rpl10a, Smyd4, Shmt1, Sycp3, C2cd2, Btf3, Erg28, Mtfr1, Spsb3, Kcnk12, Fam20c, Zfp248, Serpinb1c, Tomm7, Brd2, Usp32, Supt5, Hmgxb4, Ube2q2, Htatsf1, Plcb3,
Tyw1, Ppp3cb, Dbt, Epha5, Reln, Padi6, Vcf1, Gramd1c, Hace1, Pfkp, Gclc, 2510039O18Rik, Fgfrl1, Lmna, Plekhm3, Arhgap36, Glrp1, Rnf43, Skor2, Cebpe, H2ac18, Pola1, Uncx, Klc2, Scara5,
Ddx50, Grik3, Nsf, Nxph1, Tmem123, Kif21a, Acat1, Oxct1, Hes6, Haus6, Cspp1, Padi2, Ttc41, Odad3, Ecd, Prox2, Nol3, Samd8, Dnaja4, Tsn, Cenph, Hspb7, Lrrtm2, Cadps2, A130051J06Rik,
Gale, Rps19bp1, Gm16181, Nol6, Ets2, Sf3a1, Fcho2, Akr7a5, Agpat3, Idh1, Sgsm2, Adam9, Elmo1, S100a10, Msmo1, Aifm1, Parp6, Traf7, Tmem268, Acap3, Mavs, Numbl, Cd46, Grpel1, Pin4,
Borcs8, Phf14, Rhot2, Tspyl3, Gm20518, Zyx, Ywhaz, Zbtb14, Aprt, Selenbp1, Xrcc5, Sema6d, Slc36a1, Sack1f, Rufy2, Scmh1, Eif3h, Slc25a53, Wdr37, Sec61a2, Zic4, Clip2, Zfp235, Med17, Esr2,
Spc25, Rbbp5, Pcdhga11, Lman2, Rpgrip1l, Chaf1a, Clcn6, Emp2, Scap, Spry1, Rhod, Dnajc8, Gm5617, Fam78b, Ddah1, Mbnl1, Sfrp2, Mlana, Gata4, Stim1, Slc6a7, Fbxo40, Coro7, Dhrs7c, Rell2,
Atf2, Snrnp27, Tpbg, Fam241b, Zbtb25, Clic4, Plagl2, Sap30l, Flot2, Nelfb, Izumo2, Etv5, Vstm2a, Gng12, Hacl2, Arl6ip5, Rnh1, Mcub, Fam169a, Ap3s1, H2ac20, Mymx, Nat8f2, Cnot7, Esd,
Sdcbp, Dab2ip, Foxn4, Glt28d2, Eif4g3, Arrdc4, Ubp1, Acat2, Atp2b1, Mars2, Shld2, Ryr3, Dok2, Kif5c, Hsf2, Polr3g, Thap4, Arl16, Pgghg, Pde10a, Rab28, Ankra2, Psma4, Rps14, Plscr1,
Fam13a, Pcdhb1, Hyal2, Dgkg, Zbtb11, Pcp4, Izumo4, Cd2ap, Ptprk, Get1, Slc25a30, Uggt1, Ube2h, Esyt3, Vps37c, Atp2b4, Fam217b, Mrm2, Trav3-4, Slc9a9, Katnal1, Tmem179, Timd2, Pdzd7, Sec24b,
Niban3, Nfe2l3, Coa4, Lgalsl, Nags, Hcn4, Slf1, Lama3, Mtarc2, Gpc6, Ino80e, Gse1, Fkbp4, R3hdm1, Gstt1, Mdk, Neurl1b, Ppp1r8, Nceh1, Ccdc120, Ca1, Akr1a1, Snx18, Asic3, Rfc3,
Kmt2d, Neu3, Myh9, Mllt11, Six1, Ankrd37, Morf4l1, Spaca7b, Nhsl1, Trmt13, Fam236d, Cryz, Coq5, Lzts3, Tmc8, Znrf1, Dedd2, Bend5, Arv1, Cfap298, Rai2, Maoa, Adamts16, Itgb1bp1, Zfp790,
Heatr5b, Taf15, Nrgn, Cntf, Elof1, Ilk, Hoga1, Mrps15, Srsf1, Cyth3, Nop14, Rhof, Cdca3, Nup50, Oplah, Cd5, Parp16, Trmt44, Prkar2a, Rps6ka4, Ssbp3, Sult6b1, Arx, Ccdc177, Lias,
Tmem234, Rabif, Adam3, Pphln1, Npat, Zfp563, Timp2, Strap, Foxf1, Stard13, Polr3h, Rassf5, Pecr, Mael, Cttnbp2nl, Igf2r, Tcf24, Lsm11, Birc5, Scn9a, Tubd1, Cplane2, Adgrl3, P2ry1, Mmp25,
Bbip1, Pla2g10, Mgp, Smim41, Brd4, Inpp5b, Apc2, Tmem82, Ecrg4, Nacad, Tmem205, Vta1, Slc45a1, Atp23, Ythdc1, Cdkn1b, Grcc10, Hdc, Xxylt1, Zc3h6, Sema3g, Cs, Cav2, Rdh14, Atf7ip,
Gm1123, Smim20, Zfp111, Gpr88, Nr4a2, Slc22a17, Gm20431, Etv1, Mapk8ip1, Fkbp15, Chchd2l2, Prg2, Ttl, Cdkn2c, Egr3, Rae1, Pgap3, Mtfr2, Tsg101, Selenoo, Myo1d, Pianp, Pou5f1, Nubpl, Marchf9,
Pcnx1, Fkbp1a, Utp23, Sapcd1, Sfxn4, Palm, Slc48a1, Mllt10, Lrrc38, R3hdml, Laptm5, Tfe3, Casq2, Crybg1, Iqgap1, Cldn12, Samhd1, Lef1, Wwp2, Mxra8, Myo1b, Rnf217, Ube3b, Nfkb2, Mcat,
Atp5mk, Trim36, Gpx1, Kcnd2, Unc93b1, Msrb2, Pfdn6, Stap2, Smg9, Tcf23, Odad4, Fndc3b, Ugt8a, Med11, Lasp1, Vhl, Lonp1, Cck, E130116L18Rik, Metap1d, Cd300lf, Sumf1, Siah1a, Usp12, Arhgap11a,
Pcsk6, C2cd4a, Zfp799, Kansl1l, Vma22, Haus2, B9d1, Lekr1, Etfrf1, Pvr, Snx11, Mtdh, Gm28042, P2rx7, Pcdhga1, Mtln, Efna2, Sugct, Kpna7, Mad1l1, Mapk8, Gskip, Lrpap1, Zfp523, Stoml1,
Mrpl37, Mbd2, Slc25a5, Ube2e2, Peg3, Prpf40a, Cmya5, Prrt2, Bard1, Slc46a2, Frrs1, Caml, P4ha1, Pdcd2l, Inpp5k, Ergic3, Kidins220, Psat1, Diablo, Nupr2, Lhcgr, Ubac2, F8a, Mzt2, Gabrg3,
Msi2, Taf7l, Smyd3, Gm10447, Tbc1d7, H3-3a, Lmbrd1, Egln1, Sesn2, Nae1, Dnah11, Mindy3, Surf2, Bcl7b, St6galnac6, Dcaf17, Ndufs6, Ubxn10, Snx5, Pgls, Xkr6, Krt87, Ccnyl1, Rsph3b, Sos2,
Tbxa2r, Tbx1, Trmt10c, Zfp941, Csde1, Lpar2, Scaf1, Wwp1, H2ac8, Proser2, Ogfr, Aars1, Treml2, Rida, Supt7l, Ang2, Dnajc17, Mpp4, Stac2, Pigc, Espl1, Top2b, Cxxc1, Gfm1, Topors,
Amy1, St7l, Cdkn1a, Gpr143, Ap1ar, B4galt6, Gk, Tmem230, Eid2b, Hoxb6, Neurl4, Uchl4, Asb16, Mrc2, BC051142, Mcoln1, Zfp446, Smdt1, Scd4, Sdr39u1, Nlk, Zfp141, Lamp5, Fgd3, Bloc1s3,
Ppp1r9a, Stk31, Tubb2b, Oas2, Slc22a6, Idh3a, Tfdp2, Shisa5, Nfya, Rnf169, Stx8, Lgals9, Zdhhc9, Zfp51, Atxn7l1, Wdfy2, Vmn2r19, Lysmd3, Vash1, Katnb1, Fgd2, Nkd1, Foxj3, Rnf114, Mzb1,
Cul2, Trim34b, Ypel2, Fzd9, Ptges2, Tars2, Tnnt2, Gm20547, Ccdc61, Dcun1d2, Ccdc51, Osbpl8, Scarf1, Otop2, Clcn5, Anxa6, Rnf40, Atxn7l3b, Col5a1, Rmp64, Wnk4, Vps4a, Taf3, Cpz, Acbd4,
Eif4e1b, Topaz1, Knop1, Tgfb1, Arsi, Klhl9, Gna13, Epb41l2, Adora2b, Mroh4, Sema5a, Ssbp1, Lrrc28, Pdlim7, Crmp1, Fras1, 2700049A03Rik, Usp40, Aaas, Tbca, Rhog, Ndrg1, Ppp1r13b, Tgfbi, Ttll8,
Cldn34c1, Zfp882, Mcmbp, Scai, Tppp2, Abcc1, Aldh6a1, Mmd, Prpf3, Fasn, Rapgefl1, Tmco4, Rgs11, Hr, Aldh1l2, Myo9a, Slc68a2, Gypc, Cd47, Dennd2a, Rnf20, Cfap144, Slc39a5, Mmp16, Esrrb,
Hmga2, Abr, Ebpl, Sycn, Snap25, Cab39l, Psmd6, Ints5, Smim12, Exoc8, Clip4, Sstr2, Anks1b, Inhba, Emc2, Samsn1, Abcc4, Ocrl, Fnip2, Sptssb, Rapgef2, Tacc1, Lrif1, Nfatc2, Cap2,
Pnpla8, Lfng, Sgcg, Kcng2, Dpy30, Thbs2, Rock2, Zfand3, Nf2, Zc3hc1, Foxp2, Plgrkt, Rad23a, Ddx46, Gtpbp10, Etv3, Ints6, Cdr2, Actr6, Cyth4, Ripor2, Lig3, Smarce1, Nxpe3, Slc38a11,
St18, Lzic, Smpd5, Ntaq1, Snrpa, Adsl, Nfyb, Chrac1, Or2t43, Pbxip1, Pomt1, Slc38a7, Neil3, Tram1, Fbxo47, Tigd5, Tgfbr3l, Npas1, Hnrnpab, Zfp276, Stau2, Dmxl2, Mc3r, Prpsap1, Rpl14,
Olig2, Higd2a, Sapcd2, Mid1ip1, Tmem59, Cox15, Armc8, Inafm1, Sh3gl3, Rasgef1c, Gga3, Dnpep, Gfi1b, Amt, Efhd2, Daw1, Bank1, Rab6b, Tarbp1, Fancm, Mfsd2a, Tmem154, Cox17, Rwdd2a, Paip2,
Pirt, Dchs1, Gcn1, Gdi2, Prcc, Bend3, Dmtf1, Plekhg4, Eif2s2, Pald1, Hyal1, Pkhd1l1, Stub1, Spef1l, Cdc42bpg, Col4a1, Zfyve28, Sec24d, Cldn4, Efemp1, Mrfap1, Alox12, Bcl2a1d, Esrp2, Kifc3,
Scnm1, Dna2, Tpm3, Erfe, Dll3, Myd88, St8sia6, Syt13, Fads2, Snhg11, Tcf3, Syde1, Slc27a3, Alg2, Rnf227, Fabp12, Lrrc31, Tnfrsf13c, 4930522L14Rik, Arap2, Glra3, Rinl, Sct, Tipin, Dpf3,
Pitx2, Galnt9, Defb30, Dpp7, Ddx41, Ffar4, Rnf123, Zfp804a, Creb3l4, Igdcc3, Cimip3, Prmt8, Mrps23, Vps9d1, Mvd, Gpr101, Fkbp6, Polr2m, Ube2g1, Eri3, Cpeb2, Rit1, Zfp335, Pla2g4c, Nsg2,
Zfp954, G3bp2, Tbc1d2b, Sos1, Mrpl13, Myl9, Cldn1, Arrdc3, Wnt6, Tns3, Pah, Tgfbrap1, Pcsk5, Gm3739, Fbxw11, Lzts2, Uap1, Kcns3, Frmd4b, Umad1, Sema4b, Igkv2-112, Hoxd4, Khnyn, Fech,
Utp15, Ubap1, Itsn1, Pipox, Cyp2t4, Ttc39d, Cul4b, Fhad1, Ccdc148, Prdm8, Lrrk1, Luc7l2, Macrod1, Paqr4, Kdm4b, Dzip3, H1f10, Atp1a1, Rasal2, Fxyd2, Ric3, Ddr1, Elp1, Zbtb20, Arl4c,
Pard3, Nup43, Tysnd1, Hnrnpa0, Hax1, Fxn, Nab1, Grk6, Slc20a2, Apoc3, Armcx4, Nckap1l, Arel1, Pdik1l, Adamts8, Mrps16, Bpnt2, Sash1, Slc25a40, Slc45a4, Wsb2, Psmb1, Dut, Lrtm1, Copb2,
Nmnat1, Pfas, Morn5, Nfix, Cass4, Cope, Fam107b, Hbp1, Slc25a15, Gm9922, Pds5b, Pltp, Myl6, Bpi, Marchf10, Uxt, Nid1, Paqr6, Ogdh, Cux1, Slc34a3, Max, Rpl7l1, Fam131b, Jam3,
Filip1l, Pdgfa, Tent5a, Mthfd2l, Mri1, Unc13d, Maf1, Eya1, Trpc1, Gpatch3, Adk, Was, Klhl7, Pcnx2, Mip, Pcdhga10, Acss3, Caly, Alx3, Mlh1, Ebp, Icam1, Ccdc9, Nnat, G6pdx,
Rnf141, Gdap1, Cox7a2l, Fkbpl, Hif1an, Kctd6, Chrd, Zpbp2, Tdg, Emc10, 4933430I17Rik, Arhgap10, Alg13, Kcnj10, Eea1, Grm2, Cyp51, Taco1, Dpy19l1, Tspan18, Upk1b, Gmppb, Rab37, Lemd1, Lrrtm3,
Cd37, Ptges3l, Ebi3, Abca17, Lsm14b, Dph7, Gcfc2, Efs, Sod2, Atg3, Kdm6b, Atp5mc3, Tacr2, Sh3bgrl3, Arhgap22, Pigh, Ell3, Zfp280d, Zbtb43, Ctsf, Mpv17, Crb1, Hat1, Prxl2b, Pdlim2,
Ighmbp2, Tex264, Hmgn5, Ttc3, Plcxd2, Crtc2, Ubqln2, Jam2, Syndig1, Ranbp1, Gorasp2, Axdnd1, Pttg1, Rps6ka6, Gon7, Pglyrp1, Cox19, Dand5, Mrps25, Bnip2, Tfap2c, Rpl34, Rasl2-9, Cnp, Trpm7,
Gm5468, Ascl5, Ms4a4d, Polr2b, Ccdc171, Slc16a2, Bloc1s5, Fermt1, Zbtb46, Bcam, Lysmd2, Galr2, 9130230L23Rik, Yod1, Kdm5a, Gas7, Zbtb7b, Gpr161, Lamc1, Ankrd13a, Cfap91, Derl3, Zscan22, Fnbp1l, Il18r1,
Speg, Cdc25a, Shisa9, Prag1, Map3k10, S100a4, Cdh8, Cimip2a, Cisd3, Trpv4, Tinagl1, Unc13c, Uevld, Pfkm, Ube2l6, Vat1, Ep400, Abhd6, Haus4, Dnaaf1, Vps53, Park7, Nrxn1, H2ac11, Glrx,
Vdac3, Fxyd3, Brox, Wrap53, Rlim, Slc6a6, Pradc1, Zfp280c, Dnttip2, Usp13, Cdc5l, Adcy2, Cdyl, Plekhm2, Srebf1, Tbc1d2, Mtrf1l, Alas1, Dbf4, Lmnb2, Notum, Cdh23, Grip1, Sdcbp2, Atxn7l2
